Phenotype: Nuchal cord
Species: Homo sapiens
Database: Human Phenotype Ontology gene annotations
Description: A complication of pregnancy and delivery in which the umbilical cord wraps around the fetal neck once or multiple times.
Identifier: HP:0012498
Parent terms: is a Abnormal delivery

Genes with this phenotype in their diseases (2):
- SPTBN1 (spectrin beta, non-erythrocytic 1): developmental delay, impaired speech, and behavioral abnormalities (OMIM:619475, 1/29)
- MTHFS (methenyltetrahydrofolate synthetase): neurodevelopmental disorder with microcephaly, epilepsy, and hypomyelination (OMIM:618367, 1/2)
